# FUBP1 (far upstream element binding protein 1)

Organism: Homo sapiens
Source: ChIP-Atlas target genes
Method: ChIP-seq peaks within 1 kb of the transcription start site, averaged over public experiments; at most 1,000 genes are listed

Genes ranked by mean peak score (857):
NPAS4, IQSEC3, MTRNR2L2, XKR7, WDR74, MTRNR2L8, STX16, EIF4A3, RAB37, HTR5A, CASC3, INTS12, GSTCD, NUF2, NOL7, ABCC6, SLC45A4, MTF2, CELSR3, TEFM, GLRA1, CDK5RAP1, STAT3, MRPL40, HIRA,
NHLRC1, DHRS4L2, RABGGTA, CPLX2, CHGB, NME1-NME2, NME1, GTF3C3, FAM227B, DTWD1, DCP1A, C12orf57, NRL, DCAF11, CPPED1, TACO1, IPO4, TRIP4, TTI2, DDX1, STX18, NEURL2, CTSA, L1CAM, HEATR5A,
NDUFAF5, MOB4, ESF1, AAR2, OPA1, PKIG, SURF6, BARHL1, MRPL53, RPS7, MRPL44, SCRT1, SNRPB2, WDR36, MNAT1, MED23, KDM1A, PGBD2, PEX39, TRMT61B, MRPL21, IGHMBP2, NABP1, IRF9, EIF2B3,
TM9SF1, ALG10B, FRA10AC1, H2BC18, LRRC59, CCDC88A, TVP23B, THUMPD1, POLR2J3, ZNF843, TTC4, DCAF10, NSFL1C, NFAT5, MFF, H4C12, SPOP, MIPOL1, POLR3E, ARL6IP1, MAPK8IP2, EPHA10, COPS7B, SAR1B, MRM3,
GLOD4, ABT1, SSNA1, ANAPC2, SREK1IP1, H4C3, CWC27, SLC35F5, MRPL39, WDR35, GOT2, EEF2K, RLF, KANSL3, BRMS1L, PHF1, NAT10, WASHC2C, USPL1, TMA16, POLR2C, HMGB1, GOSR2, SUMF2, SF3B6,
PIGU, NOL11, MDP1, FAM228B, PET117, KAT14, H4C15, H4C14, ZSCAN30, TDRD7, NCOA5, FASTKD1, ZC3H10, MDC1, ZC3H6, TMEM230, LAMP1, CSTF1, AURKA, RBSN, LHFPL5, FAM177A1, ZNF337, ZC3H3, SF3A3,
NUP54, NFE2L2, MRPS18C, HELQ, PSMD3, ZNF23, TOMM22, SNRPB, SCFD1, EXD2, DPY19L4, CCNC, ANAPC1, VPS33A, MRPL58, GNG4, DUS2, DDX28, H2AC19, H2AC18, SMARCD2, CCAR2, SYNRG, RANBP2, KDM8,
CMTR2, ZFP1, PLEKHM3, HSPE1-MOB4, HSPE1, HSPD1, DRG2, CLK1, RRN3, H3C3, COX16, SRSF11, NR1H3, EXOSC6, DHRS2, C17orf75, ACP2, ZNF343, MRPS15, HECTD1, APOB, ZNF248, VCPKMT, RBKS, PRR3,
GTF2H2C, GTF2H2, GNL1, BABAM2, ADPRS, RHOT2, MIA2, FLOT1, CWC25, COQ9, CIAPIN1, C19orf53, BTN3A3, AP1G2, PA2G4, DNAJC2, COX18, RAD50, ZNF341, OSGEPL1, DDX18, ARMC9, AGT, UCKL1, AURKAIP1,
ASNSD1, ASDURF, YAE1, UGP2, PYGB, MRPS31, IDH3B, ERCC5, AP3S2, ZNF354A, RAB5IF, GMCL1, CTNNB1, SLC25A51, RTEL1, IMPDH2, CETN3, ZNFX1, SSBP1, SRSF1, SGF29, NUDT4, MTMR2, H4C11, YARS1,
DYNLT2, TCIRG1, SIRT4, S100PBP, ERMARD, C14orf119, ACIN1, TBL3, SF3B5, NAGK, MTIF2, MAPKAPK5, GTF2H2C_2, CRB1, PPM1D, NUDT15, LDAH, GPT2, CIAO2B, CES2, ZNF518A, RRP1B, HSF2BP, HACD3, DTD2,
COMMD9, SNAPC5, PNPT1, LAMTOR5, IL15RA, HPN, HNRNPC, FANCD2, CCNL1, BRF2, XRN2, WDR11, SNRPE, SNAP47, RBBP9, NCAPH2, LMF2, JMJD4, SAV1, RWDD1, NDUFA12, NBPF1, FLYWCH1, DVL2, ZNG1E,
ZNG1C, IFT70A, TM9SF4, MRPS23, LANCL2, FNIP1, BLOC1S6, AJUBA, ZNF180, TRUB2, TP53I3, PSMD6, PRPF6, NUFIP2, DUS1L, COQ4, ACSF3, ZBTB45, VTA1, TOMM6, TMEM186, RPL28, POLDIP3, PMM2, PKP4,
PIKFYVE, NMBR, DDX46, WTAP, TBC1D32, SOS1, SOD2, KCTD5, HEATR5B, GPATCH11, FAM149B1, ECD, DMAP1, CHMP4A, CHD8, CCDC174, ASCC3, AP5S1, TATDN3, SHF, RPS15A, RPL37A, RBBP5, NUP107, NSL1,
LEMD2, HM13, GSTA4, ENOSF1, C18orf32, VWC2L, MCOLN1, HEXA, ZNF286A, VSNL1, RPL37, PARL, MFAP3, FAT4, FAM114A2, DHRS4, AGL, WDR45B, USP36, PGRMC2, LOC100287896, LIPT2, HDAC4, ZNG1B, UQCC6,
ZNF391, USP40, TIMM22, POLE4, PABPN1, EFTUD2, DDX19A, DNAAF19, ACTR5, UQCC1, TRAF6, TMEM161A, RAG1, PALB2, NECAP2, DDIT4, DCTN5, CCDC138, SMG1, SH3D19, POMP, POLR3F, INTS5, DZANK1, ZNF169,
PMS1, PBRM1, ORMDL1, MPZL3, IFNAR1, GNL3, FAM161B, EPM2A, DHX9, DBI, COQ6, CCDC59, C2orf76, BIRC5, ALKBH2, ZGPAT, WWOX, TOB2, NGDN, MRNIP, LRRC40, KIF16B, IARS1, FER, ARFRP1,
VPS36, SLC25A21, RNF19A, ITGAV, FITM2, BUD13, ZKSCAN8, SLC25A13, SCAF11, PTPN4, NDUFB7, KATNA1, CNPY3, TOMM5, TMEM208, HEMK2, MDN1, FBXL9P, COMMD2, RABL2B, MMUT, HBS1L, H1-4, GOPC, DNAJC19,
CENPQ, API5, AGGF1, ZSCAN22, ZNF184, SLC44A1, RPL10A, PTEN, NXF1, NDUFAF1, METTL5, KLLN, IFT52, GRIN2A, ZNF451, SPAG16, RIOX1, NEK10, NDUFS3, KRABD2, KBTBD4, GORASP2, CDIP1, ZNF593, WBP2,
PMS2, GATD3B, GATD3, EXO1, CUL7, C1orf232, AIMP2, YTHDC1, UBOX5, TMEM101, RNF146, OXSM, NUBP1, NGLY1, MTMR9, FASTKD5, DEPDC7, ASXL1, THOC3, SPRYD7, RPL5, NCSTN, GALK2, EXD1, COPS2,
COPA, CHP1, ZSCAN25, URGCP, UBE2D4, TMEM179B, TANK, SRFBP1, SLC50A1, SEC11A, PLD6, NRAS, MPHOSPH10, MCEE, LUC7L, HAAO, CENPW, CALM1, C2CD5, AKT1S1, AGPS, ACSL3, ZFP30, WDR27, TSSK6,
NDUFA13, KRR1, HLCS, ERLIN2, C6orf120, WASHC4, TSN, STK38L, SMIM15, SEC31A, SEC23B, RGPD8, RGPD5, PCMTD2, NCOA3, GZF1, COG7, CCDC107, C12orf43, ATAT1, SNRPC, RALGAPA2, PPP1R3D, PPIL3, PCNA,
NIF3L1, NAA20, MTX2, MBIP, FAM217B, EEF1AKMT4-ECE2, EEF1AKMT4, CLCC1, ALG3, ZNF133, RINT1, PRMT5, PHF3, MANBAL, FBXO22, EIF2AK3, CCDC34, PLS1, MITD1, IL1RAP, H3-3B, GGA2, DYNC2I1, BOD1L1, WFDC3,
TRPM7, TBL1X, NCAPG, SANBR, GPATCH1, ETV4, DNTTIP1, CRNKL1, IFT38, CFAP61, ATG7, SRSF7, RUVBL1, MAZ, H4C4, GEMIN7, EEFSEC, COG6, ATP6V0D1, ATP5MC2, ZNF76, FASTKD4, RRM1, PRMT9, NAPB,
KDM3B, KAAG1, FUS, DCDC2, ZNF529, TOX4, SLC24A1, RTF2, RAB2B, OGFOD1, NUDT21, NRSN2, LRRC37A3, INTS14, GTF2H3, EIF2B1, CD68, CCNDBP1, USP31, TTC32, TRMT6, MCM8, MBTPS1, CEP126, ATF3,
TINF2, SEC62, RPS3A, RPL38, RMDN2, PSMD12, PIGF, DCP1B, CRIPT, ZNF84, SERPINA11, SEC23A, RPAP3, RFXANK, H2BC8, H2AC8, EDEM2, ZNG1A, BORCS8, TRAPPC6B, SULT1A4, SULT1A3, STK4, RNMT, PRKN,
PACRG, GPN2, G2E3, FZD5, MIMS1, ETV3, COMMD1, CCT4, BAZ2A, AMMECR1L, ADSL, ZSWIM7, ZC3H13, TTC19, DNAJA2, DNAH7, DDX41, TTLL12, MRPS16, KPNB1, KNOP1, KDM5B, CEP135, C5orf24, ASCC1,
ANAPC16, ZNF780B, U2SURP, THUMPD2, TCFL5, TBC1D13, SLC25A40, RANBP6, MRPL55, HUS1, EXOC6B, DBF4, USP15, TRIM25, TECR, SMG5, RAD23A, PIK3C2A, NOTCH2, MORN2, KIF18B, GORAB, DPH6, DNAJC25-GNG10, DNAJC25,
DNAJB1, DHX57, BMS1, TBP, SMPDL3A, PSMB1, PRKCE, KDM3A, BIRC6, UGGT1, TRMT11, TIGD1, TGOLN2, MRTFB, EIF4E2, EIF1AD, BANF1, RBM6, PPA2, PKN2, MEIS1, LSM2, FAM3C, ARFGAP3, ANKRD36,
ZNF212, UMAD1, TTPAL, TAB2, SNX5, RSRP1, RPS6, RPL31, PCOTH, MMAA, MIPEP, MGME1, H2BC5, GFM1, FAM133B, CCDC137, RLIG1, ATRN, STOML2, HELB, FNTB, DNAJC10, TMEM167B, TAF5, STIM2,
PPME1, PINX1, LATS1, JMJD1C, ITFG2, INTS4, EBAG9, DDX19B, CYB5R4, C2CD3, AARS2, TMX4, TMEM106B, PSEN1, OSBPL8, H4C2, ZBED11, ERLEC1, DHDDS, COPS8, ASB3, CDC73, UFL1, SLC31A1, SERBP1,
MRPL4, MRPL33, FKBP15, ATIC, TSSC4, TMEM248, TARS3, LEMD3, H1-2, EAPP, DPH7, ABCB6, ZNF2, SMIM26, GPN1, FOXJ3, CCDC121, ZSWIM1, VPS9D1, TAF1B, RBM45, PDCD6IP, NEK1, MRPL38, FANCL,
CLK3, TAB1, PSMC4, POLR3B, LOC110384692, C4B_2, C4B, C4A, C16orf46, USP42, SNF8, MRPS26, HASPIN, FREM1, UBE2V2, TAMM41, PSMD9, PDE4A, MARCHF7, HPD, HNMT, EIF2S2, APTX, AATF, ZSCAN12,
SELENOI, SELENOH, RIF1, PPM1H, CHCHD5, C6orf89, ADGRF3, METTL9, KLHL12, IKZF5, H4C5, H3C2, FAM120B, ACADSB, MPHOSPH8, CDS2, RPS10-NUDT3, RPS10, RCBTB2, FUT8, SAYSD1, MAP3K13, HACE1, STAU1, DDX27,
EPN1, B3GAT3, TF, EEF1AKMT2, SRRT, MRPL17, MYC
